regulation of synaptic vesicle exocytosis (GO:2000300)
Rattus norvegicus, miEAA, GO Annotations indirect mature

microRNAs (5):
- rno-let-7a-5p
- rno-miR-133a-3p
- rno-miR-1-3p
- rno-miR-34a-5p
- rno-miR-181d-3p
